GO term: phosphatidylinositol 3-kinase complex, class III
Species: Sus scrofa
Database: Gene Ontology annotations
Description: A phosphatidylinositol 3-kinase complex that contains a catalytic class III phosphoinositide 3-kinase (PI3K) subunit bound to a regulatory (adaptor) subunit. Additional adaptor proteins may be present. Class III PI3Ks have a substrate specificity restricted to phosphatidylinositol (PI).
Identifier: GO:0035032
Synonyms: class III PI3K complex; phosphoinositide 3-kinase complex, class III
Parent terms: is a phosphatidylinositol 3-kinase complex
Child terms with annotated genes: phosphatidylinositol 3-kinase complex, class III, type I (4); phosphatidylinositol 3-kinase complex, class III, type II (5)
Aspect: cellular component
Evidence codes: IBA biological aspect of ancestor; IEA electronic annotation; ISS sequence or structural similarity

Genes annotated directly (7):
- ATG14 (autophagy related 14): part of, IBA; IEA
- BECN1 (beclin 1): part of, IEA; ISS
- NRBF2 (nuclear receptor binding factor 2): colocalizes with, IEA
- PIK3C3 (phosphatidylinositol 3-kinase catalytic subunit type 3): part of, IEA; ISS
- PIK3R4 (phosphoinositide-3-kinase regulatory subunit 4): part of, IEA
- ULK1 (unc-51 like autophagy activating kinase 1): part of, IEA
- UVRAG (UV radiation resistance associated): part of, IEA

Further genes annotated to more specific terms (1):
- BECN2 (beclin 2)
